Organism: Escherichia coli K-12
Source: Gene Ontology annotations
Aspect: cellular component
Evidence codes: IBA biological aspect of ancestor; IPI physical interaction

Genes annotated directly (2):
- motA (motility protein A): part of, IPI PMID:14705928; IBA
- motB (motility protein B): part of, IPI PMID:14705928; IBA

GO term: bacterial-type flagellum stator complex
A hetero-hexameric complex of 2 membrane proteins, A and B, with stoichiometry A4B2. The A and B proteins form a channel through which flow the ions that power the bacterial-type flagellum. They form the stator, or nonrotating portion, of the flagellum motor with the B protein apparently attached to the peptidoglycan cell wall. Examples include the H+ driven MotA-MotB stator complex of Escherichia coli and Salmonella enterica, and the Na+ driven PomA-PomB stator complex of Vibrio and Shewanella species.
Identifier: GO:0120101
Synonyms: bacterial-type flagellum motor force generator complex; bacterial-type flagellum torque generator complex
Parent terms: is a plasma membrane protein complex; part of bacterial-type flagellum motor
